# L-proline transmembrane transporter activity

Organism: Bos taurus
Source: Gene Ontology annotations
Aspect: molecular function
Evidence codes: IBA biological aspect of ancestor; IEA electronic annotation

Enables the transfer of L-proline from one side of a membrane to the other. L-proline is pyrrolidine-2-carboxylic acid.

Genes annotated directly (4):
- SLC36A2 (solute carrier family 36 member 2): enables, IBA; IEA
- SLC36A4 (solute carrier family 36 member 4): enables, IEA
- SLC6A20 (solute carrier family 6 member 20): enables, IEA
- SLC36A1 (solute carrier family 36 member 1): enables, IEA

Identifier: GO:0015193
Parent terms: is a neutral L-amino acid transmembrane transporter activity; is a L-amino acid transmembrane transporter activity
